# CTCF_skeletal muscle myoblast_hg19_1

Organism: Homo sapiens
Source: Harmonizome dataset ENCODE Transcription Factor Binding Site Profiles
Set type: transcription factor binding site profile
Association: gene-transcription factor binding site profile associations by binding of transcription factor near transcription start site of gene in cell line
Measurement: transcription factor DNA-binding by ChIP-seq

Genes (2164):
A2ML1 A4GALT AAA1 AAAS AADACL4 AADAT AAGAB AAK1 AAMDC AAMP AANAT AARS2 AASDHPPT AASS ABCA1 ABCA15P ABCA17P ABCA2 ABCA3 ABCA7 ABCB10 ABCB6 ABCB7 ABCB8 ABCC10
ABCC4 ABCC5 ABCD1 ABCD2 ABCD4 ABCE1 ABHD14A ABHD14A-ACY1 ABHD14B ABHD15 ABHD17B ABHD17C ABHD18 ABHD3 ABHD4 ABHD5 ABHD6 ABHD8 ABI1 ABI3BP ABLIM3 ABR ABT1 ABTB2 ABTB3
ACAA1 ACAD10 ACAD11 ACAD8 ACADSB ACADVL ACAN ACAP2 ACAP3 ACAT1 ACBD4 ACBD5 ACBD6 ACBD7 ACCS ACER2 ACER3 ACHE ACIN1 ACKR3 ACLY ACOT11 ACOT13 ACOT2 ACOT7
ACOX1 ACP2 ACRV1 ACSF2 ACSL3 ACSM1 ACSS2 ACTA2 ACTB ACTG1 ACTL10 ACTL6A ACTL7B ACTN1 ACTR1A ACTR1B ACTR6 ACVR1 ACVR1C ACVR2A ACY1 ACYP2 ADAM12 ADAM15 ADAM17
ADAM23 ADAM32 ADAM9 ADAMTS1 ADAMTS10 ADAMTS12 ADAMTS14 ADAMTS15 ADAMTS16 ADAMTS17 ADAMTS19 ADAMTS2 ADAMTS20 ADAMTS3 ADAMTS4 ADAMTS5 ADAMTS6 ADAMTS7 ADAMTS8 ADAMTS9 ADAMTS9-AS2 ADAMTSL2 ADAMTSL4 ADAMTSL5 ADAP1
ADAP2 ADCK1 ADCK5 ADCY1 ADCY2 ADCY4 ADCY5 ADD2 ADGRA3 ADGRB2 ADGRE2 ADGRE5 ADGRG6 ADIRF ADISSP ADK ADM ADM5 ADNP ADO ADORA1 ADORA2B ADPGK ADPRM ADPRS
ADRA1B ADRA1D ADRA2A ADRA2B ADRA2C ADRB2 ADRB3 ADRM1 ADSL ADSS1 ADSS2 AFF1 AFF4 AFG3L2 AFMID AFP AFTPH AGA AGAP1 AGAP11 AGAP2 AGAP3 AGBL1 AGBL2 AGBL3
AGBL5 AGFG1 AGMAT AGO1 AGO2 AGPAT5 AGRN AHCTF1 AHCY AHCYL1 AHNAK AHR AHSA1 AHSG AIG1 AIP AIPL1 AIRIM AJAP1 AJM1 AJUBA AK1 AK3 AK5 AK9
AKAP1 AKAP17A AKAP5 AKAP8L AKIRIN2 AKR1A1 AKR1B1 AKR1B15 AKR1C2 AKR7A2P1 AKT1 AKT2 ALAD ALAS1 ALCAM ALDH16A1 ALDH1A2 ALDH1B1 ALDH1L2 ALDH3A2 ALDH3B1 ALDH5A1 ALDH6A1 ALDH7A1 ALDH9A1
ALDOC ALG10 ALG10B ALG11 ALG13 ALG1L1P ALG2 ALG3 ALG5 ALG6 ALG8 ALG9 ALK ALKBH1 ALKBH2 ALKBH4 ALKBH5 ALKBH6 ALKBH8 ALMS1 ALOX12P2 ALOXE3 ALPK3 ALPL ALS2
ALS2CL AMACR AMDHD1 AMDHD2 AMER1 AMFR AMIGO2 AMIGO3 AMOTL1 AMZ1 ANAPC1 ANAPC10 ANAPC15 ANAPC2 ANAPC4 ANG ANGEL1 ANGPT1 ANGPT2 ANGPTL2 ANGPTL4 ANGPTL5 ANKAR ANKFY1 ANKH
ANKIB1 ANKLE1 ANKLE2 ANKMY1 ANKMY2 ANKRD10 ANKRD11 ANKRD12 ANKRD13B ANKRD13C ANKRD13D ANKRD16 ANKRD17 ANKRD18A ANKRD18B ANKRD18DP ANKRD19P ANKRD2 ANKRD20A11P ANKRD20A4P ANKRD20A5P ANKRD26 ANKRD30BL ANKRD31 ANKRD34A
ANKRD36 ANKRD36B ANKRD39 ANKRD40 ANKRD42 ANKRD44 ANKRD46 ANKRD50 ANKRD52 ANKRD53 ANKRD6 ANKRD63 ANKRD9 ANKS6 ANO3 ANO6 ANO9 ANP32B ANP32E ANTXR1 ANTXR2 ANXA11 ANXA2 ANXA2P2 ANXA2R
ANXA4 ANXA5 ANXA6 ANXA7 AOC2 AOX1 AP1AR AP1G2 AP1S2 AP1S3 AP2A2 AP2M1 AP3B1 AP3M1 AP3M2 AP3S1 AP3S2 AP4B1 AP4E1 AP5M1 AP5S1 APAF1 APBA1 APBA2 APBA3
APBB1 APBB2 APC APCDD1L API5 APLF APLN APLP2 APMAP APOA1 APOA5 APOB APOBEC3B APOE APOL2 APOL6 APOM APOO APP APPL2 APRT AQP3 AQP6 AQP7 AQR
AR ARAF ARAP1 AREL1 ARF1 ARF4 ARF5 ARF6 ARFGAP2 ARFIP1 ARFRP1 ARG2 ARHGAP10 ARHGAP12 ARHGAP17 ARHGAP18 ARHGAP19 ARHGAP19-SLIT1 ARHGAP21 ARHGAP22 ARHGAP24 ARHGAP26 ARHGAP27 ARHGAP29 ARHGAP4
ARHGAP40 ARHGAP42 ARHGAP6 ARHGDIA ARHGEF12 ARHGEF16 ARHGEF17 ARHGEF2 ARHGEF26 ARHGEF26-AS1 ARHGEF3 ARHGEF39 ARHGEF40 ARID1A ARID1B ARID2 ARID4A ARID4B ARID5B ARIH1 ARIH2 ARIH2OS ARK2N ARL10 ARL15
ARL2 ARL2-SNX15 ARL2BP ARL3 ARL4A ARL5C ARL6 ARL6IP1 ARL6IP5 ARL6IP6 ARL8B ARMC10 ARMC12 ARMC5 ARMCX5 ARMCX5-GPRASP2 ARMCX6 ARPC1A ARPC3 ARPC5 ARPC5L ARPP19 ARRB1 ARRB2 ARRDC3
ARSA ARSB ARSI ARSJ ARSK ART1 ART4 ARTN ARV1 ASAH1 ASAP1 ASAP1-IT1 ASAP2 ASAP3 ASB1 ASB2 ASB6 ASB8 ASB9P1 ASCL2 ASF1A ASF1B ASGR1 ASIC1 ASNS
ASNSD1 ASPHD1 ASRGL1 ASS1 ASTL ATAD1 ATAD2 ATAD2B ATCAY ATF1 ATF4 ATF7IP ATG101 ATG12 ATG13 ATG16L1 ATG16L2 ATG2A ATG3 ATG4A ATG4C ATL1 ATL2 ATL3 ATM
ATMIN ATN1 ATOH7 ATOH8 ATOX1 ATP10D ATP11A ATP11B ATP13A1 ATP1A1 ATP1A2 ATP1B1 ATP1B3 ATP2A1 ATP2A2 ATP2B4 ATP5F1B ATP5F1D ATP5F1E ATP5MC2 ATP5MC3 ATP5ME ATP5MG ATP5MJ ATP5PF
ATP6AP1 ATP6V0A1 ATP6V0B ATP6V0C ATP6V0CP3 ATP6V0D1 ATP6V0E1 ATP6V0E2 ATP6V1A ATP6V1C1 ATP6V1D ATP6V1F ATP6V1G1 ATP6V1G2 ATP6V1H ATP7A ATP7B ATP8A1 ATP8B2 ATP8B3 ATP9A ATRAID ATRN ATXN1 ATXN2
ATXN2L ATXN3 ATXN7L1 ATXN7L3 ATXN7L3B AURKAIP1 AURKB AVIL AVPI1 AVPR1A AXDND1 AXIN1 AXIN2 AZGP1P1 AZI2 AZIN1 AZIN2 B2M B3GALNT2 B3GALT2 B3GALT4 B3GALT6 B3GAT2 B3GAT3 B3GLCT
B3GNT2 B3GNT9 B4GALNT1 B4GALT1 B4GALT4 B4GALT6 B4GALT7 BABAM2 BACC1 BACE1 BACE2 BACH2 BAD BAG1 BAG2 BAG3 BAG5 BAIAP2 BAIAP2L1 BAK1 BAMBI BANF1 BANK1 BANP BAP1
BARX2 BASP1 BATF2 BATF3 BAX BAZ1A BAZ1B BAZ2A BAZ2B BBIP1 BBOF1 BBS10 BBS12 BBS2 BBS4 BBS5 BCAM BCAP29 BCAP31 BCAR3 BCAS4 BCAT1 BCKDHB BCL11A BCL11B
BCL2 BCL2L1 BCL2L10 BCL2L11 BCL2L13 BCL6B BCL7A BCL7C BCLAF1 BCO2 BCOR BCORP1 BCR BCRP2 BCS1L BDH2 BDKRB1 BDNF BDNF-AS BDP1 BECN1 BEND3 BEND6 BEST4 BET1
BGN BHLHE40 BHLHE41 BHMT BICC1 BICD1 BICD2 BICDL1 BICDL2 BICDL3P BIK BIRC2 BIRC3 BIRC7 BIVM BKGD BLID BLM BLOC1S2 BLOC1S3 BLOC1S4 BLOC1S5 BLOC1S5-TXNDC5 BLVRB BMAL1
BMF BMP1 BMP2K BMP4 BMP8B BMPER BMPR1A BMPR1B BMPR2 BMS1 BNC1 BNC2 BNIP1 BNIP2 BNIP3 BNIP3L BOC BOD1 BOD1L1 BOLA3 BOLA3-DT BOLL BORCS6 BPGM BPI
BPIFA2 BPNT1 BPTF BRAF BRAP BRAT1 BRCA1 BRCA2 BRD1 BRD4 BRD7 BRD8 BRF2 BRI3BP BRINP3 BRIX1 BRK1 BRMS1 BRMS1L BRPF1 BRPF3 BRWD1 BRWD1-AS1 BRWD3 BTBD1
BTBD17 BTBD18 BTBD19 BTBD7 BTC BTD BTF3 BTF3L4 BTG1 BTG2 BTG3 BTN2A1 BTN2A3P BUB1 BYSL BZW1 BZW2 C10orf120 C10orf90 C11orf16 C11orf21 C11orf24 C11orf58 C11orf71 C11orf86
C12orf42 C12orf56 C12orf57 C12orf71 C14orf119 C14orf132 C15orf40 C15orf61 C16orf86 C16orf95 C17orf100 C17orf58 C17orf75 C18orf54 C19orf12 C19orf44 C19orf73 C1GALT1 C1GALT1C1 C1orf115 C1orf116 C1orf141 C1orf174 C1orf198 C1orf21
C1orf210 C1orf220 C1orf35 C1orf50 C1orf52 C1orf56 C1QB C1QBP C1QC C1QL1 C1QL3 C1QL4 C1R C1RL C1RL-AS1 C1S C20orf203 C20orf96 C21orf58 C21orf91 C22orf46P C2CD3 C2CD4A C2CD5 C2orf42
C2orf66 C2orf81 C3orf18 C3orf36 C3orf49 C3orf80 C4orf36 C4orf46 C5orf15 C5orf22 C5orf24 C5orf63 C6orf120 C6orf62 C6orf89 C8G C8orf82 C9orf163 C9orf40 C9orf43 C9orf50 C9orf78 C9orf85 CA1 CA11
CA13 CA14 CA2 CAAP1 CAB39 CAB39L CABLES2 CACHD1 CACNA1S CACNA2D1 CACNB3 CACYBP CAD CADM1 CADM2 CADPS CADPS2 CAGE1 CALB1 CALB2 CALCB CALCOCO2 CALCRL CALM2 CALR3
CALU CAMK1D CAMK2D CAMLG CAMTA1 CAMTA2 CAND1 CAP1 CAPN1 CAPN10 CAPN11 CAPN15 CAPN5 CAPN7 CAPNS1 CAPRIN2 CAPSL CAPZA1 CAPZA2 CARD6 CARD8 CARD9 CARHSP1 CARINH CARM1
CARNMT1 CARS2 CASC2 CASD1 CASK CASKIN1 CASKIN2 CASP10 CASP2 CASP3 CASP6 CASP7 CASP8 CASP9 CATIP CATSPER4 CATSPERD CATSPERG CATSPERT CAV1 CAV2 CBFB CBL CBLB CBLL1
CBLN1 CBLN2 CBR4 CBX2 CBX4 CBX6 CBY3 CC2D1B CC2D2B CCBE1 CCDC102A CCDC107 CCDC110 CCDC117 CCDC124 CCDC127 CCDC134 CCDC137 CCDC138 CCDC141 CCDC142 CCDC144A CCDC144BP CCDC144CP CCDC148
CCDC149 CCDC150 CCDC159 CCDC163 CCDC171 CCDC174 CCDC175 CCDC177 CCDC178 CCDC18 CCDC180 CCDC184 CCDC24 CCDC38 CCDC39 CCDC40 CCDC42 CCDC43 CCDC47 CCDC59 CCDC6 CCDC63 CCDC66 CCDC69 CCDC7
CCDC71L CCDC73 CCDC80 CCDC83 CCDC85A CCDC85B CCDC86 CCDC87 CCDC88A CCDC88C CCDC90B CCDC92 CCDC97 CCDC9B CCL1 CCL20 CCL27 CCN1 CCN2 CCNA2 CCNB1IP1 CCNB2 CCND1 CCNDBP1 CCNE2
CCNF CCNG2 CCNH CCNI CCNI2 CCNK CCNL1 CCNL2 CCNO CCNP CCNT1 CCNT2 CCP110 CCPG1 CCR1 CCR10 CCR5 CCRL2 CCS CCSER2 CCT2 CCT3 CCT4 CCT5 CCT6A
CCT6A2P CCT6A3P CCT7 CCT8 CCZ1 CCZ1B CD14 CD151 CD160 CD164 CD209 CD22 CD24 CD274 CD276 CD2AP CD2BP2 CD300LB CD300LG CD320 CD38 CD47 CD55 CD58 CD59
CD6 CD63 CD80 CD82 CD8A CD99P1 CDA CDADC1 CDC123 CDC14A CDC14B CDC20 CDC20B CDC23 CDC25B CDC26 CDC27 CDC34 CDC37 CDC37L1 CDC40 CDC42BPA CDC42BPB CDC42BPG CDC42EP1
CDC42EP2 CDC42EP3 CDC42EP4 CDC42SE1 CDC42SE2 CDC7 CDC73 CDCA4 CDCA8 CDH11 CDH13 CDH15 CDH2 CDH22 CDH23 CDH24 CDH3 CDH4 CDIN1 CDIPT CDK11A CDK11B CDK13 CDK14 CDK15
CDK17 CDK20 CDK2AP1 CDK3 CDK5 CDK5RAP1 CDK5RAP3 CDK6 CDK8 CDK9 CDKL1 CDKL4 CDKN1C CDKN2A CDKN2A-AS1 CDKN2AIP CDKN2B CDKN2B-AS1 CDKN2C CDKN3 CDNF CDON CDPF1 CDR2L CDRT15P3
CDS1 CDS2 CDV3 CDX1 CDYL2 CEACAM1 CEACAM3 CEACAM5 CEACAM6 CEACAM8 CEBPA CEBPB CEBPD CEBPE CEBPG CECR3 CELF1 CELF2 CELF3 CELF5 CELP CELSR1 CELSR2 CELSR3 CEMIP
CEMP1 CENATAC CENPA CENPB CENPC CENPF CENPH CENPL CENPM CENPN CENPO CENPS CENPS-CORT CENPV CEP104 CEP120 CEP126 CEP135 CEP152 CEP162 CEP19 CEP192 CEP350 CEP44 CEP57
CEP57L1 CEP70 CEP85 CEP85L CEP95 CERCAM CERS1 CERS5 CERT1 CES3 CES4A CETN3 CETN4P CFAP126 CFAP184 CFAP20 CFAP206 CFAP210 CFAP276 CFAP299 CFAP410 CFAP418 CFAP52 CFAP58 CFAP61
CFAP68 CFAP69 CFAP73 CFAP77 CFAP90 CFAP95 CFAP97D1 CFL1P1 CFL2 CFLAR CFLAR-AS1 CFP CFTR CGB1 CGB2 CGB7 CGN CGRRF1 CH25H CHAF1A CHAMP1 CHCHD10 CHCHD4 CHCHD5 CHCHD6
CHCT1 CHD1L CHD2 CHD3 CHD4 CHD5 CHD7 CHD9 CHDH CHEK1 CHEK2 CHGB CHIC2 CHMP1B CHMP4A CHMP5 CHMP6 CHN1 CHP1 CHPF CHPT1 CHRM1 CHRNA1 CHRNA3 CHRNA5
CHRNA7 CHRNB1 CHRND CHRNE CHST11 CHST12 CHST13 CHST15 CHST2 CHST7 CHSY1 CHSY3 CHUK CIAO1 CIART CIB1 CIB2 CIC CIDEB CIDECP1 CILP CIMIP2C CIMIP5 CIMIP6 CIRBP
CIRBP-AS1 CIROZ CISD1 CISD2 CISD3 CISH CITED2 CITED4 CIZ1 CKAP2 CKB CKLF CKLF-CMTM1 CKS1B CLASP2 CLCF1 CLCN2 CLCN3 CLDN1 CLDN2 CLDN23 CLDN25 CLDN4 CLDN6 CLEC11A
CLEC12B CLEC14A CLGN CLIC4 CLIP1 CLN3 CLN5 CLOCK CLPB CLPX CLSPN CLSTN2 CLTA CLTB CLTCL1 CLU CLUHP3 CLUL1 CLYBL CMAHP CMC2 CMIP CMKLR1 CMPK1 CMPK2
CMSS1 CMTM2 CMTM3 CMTM4 CMTM6 CMTM8 CNDP2 CNEP1R1 CNIH1 CNIH4 CNKSR3 CNN3 CNNM1 CNNM2 CNNM3 CNNM4 CNOT10 CNOT11 CNOT4 CNOT6L CNOT7 CNOT8 CNPPD1 CNPY1 CNPY2
CNST CNTFR CNTN5 CNTNAP1 CNTNAP5 CNTROB COA1 COA5 COA8 COBL COBLL1 COCH COG1 COG2 COG3 COG5 COG8 COIL COL11A1 COL12A1 COL13A1 COL14A1 COL16A1 COL18A1 COL19A1
COL1A1 COL1A2 COL20A1 COL21A1 COL22A1 COL23A1 COL26A1 COL27A1 COL4A1 COL4A2 COL5A1 COL5A2 COL6A1 COL6A2 COL6A4P1 COL8A1 COL8A2 COL9A2 COLCA1 COLEC12 COMMD1 COMMD2 COMMD3 COMMD3-BMI1 COMMD5
COMMD6 COMMD7 COMMD8 COMTD1 COPG1 COPS2 COPS4 COPS5 COPS7B COPS8 COPZ1 COPZ2 COQ10A COQ10B COQ2 COQ5 COQ6 COQ8B CORIN CORO1C CORO2A CORO2B CORO6 CORO7 CORO7-PAM16
COTL1 COX11 COX14 COX15 COX18 COX20 COX4I1 COX5B COX6A1 COX6C COX7A2L COX7B COX8A COXFA4L3 CPAP CPE CPEB1 CPEB2 CPEB3 CPEB4 CPED1 CPLANE1 CPNE1 CPNE2 CPNE3
CPNE4 CPNE7 CPNE8 CPPED1 CPS1 CPS1-IT1 CPSF1 CPSF3 CPSF7 CPT1B CPT1C CPVL CPZ CRABP2 CRACR2A CRADD CRAT CRB2 CRBN CRCP CREB1 CREB3 CREB3L1 CREB3L2 CREB3L4
CREB5 CREBRF CREBZF CREG2 CRELD1 CREM CRH CRIM1 CRIP1 CRIP3 CRIPT CRK CRKL CRLF3 CRMA CRNDE CRTC1 CRTC3 CRY1 CRY2 CRYBA2 CRYBB2P1 CRYBG1 CRYM CRYZ
CSDE1 CSF1R CSF3 CSGALNACT2 CSHL1 CSK CSMD3 CSNK1A1 CSNK1G1 CSNK1G2 CSNK2A2 CSPP1 CSRNP1 CSRP1 CSRP2 CST9 CSTF2 CSTF3 CT45A1 CT45A6 CT62 CTBP2 CTC1 CTCF CTDNEP1
CTDP1 CTDSPL2 CTHRC1 CTIF CTNNA1 CTNNA3 CTNNB1 CTNND1 CTPS1 CTPS2 CTR9 CTRL CTSA CTSB CTSL CTSO CTTNBP2NL CTU1 CTXN1 CUEDC1 CUL4A CUL5 CUTA CUTC CUX1
CUZD1 CWC27 CWF19L2 CXADR CXCL12 CXCL2 CXCL3 CXCR3 CXCR4 CXCR5 CXorf38 CXorf58 CXorf66 CXXC1 CXXC5 CYB561 CYB561D1 CYB5A CYB5B CYB5D1 CYB5R1 CYB5R3 CYB5R4 CYBRD1 CYC1
CYFIP1 CYFIP2 CYP1B1 CYP20A1 CYP26A1 CYP26C1 CYP27B1 CYP2A6 CYP2R1 CYP2U1 CYP3A7 CYP46A1 CYP4V2 CYP51A1 CYREN CYS1 CYSTM1 CYTH3 CYTH4 CYTL1 D2HGDH DAAM1 DAAM2 DAB1 DAB2
DACT1 DACT3 DAD1 DAG1 DAGLA DAGLB DALRD3 DAPK1 DAPK2 DAPK3 DARS2 DAZAP1 DAZAP2 DBIL5P DBNDD1 DCAF12 DCAF13 DCAF15 DCAF17 DCAF5 DCAF6 DCC DCDC1 DCK DCLK2
DCLK3 DCLRE1A DCLRE1B DCLRE1C DCP1B DCT DCTD DCTN1 DCTN2 DCTN6 DCTPP1 DCUN1D2 DCUN1D3 DCUN1D4 DCUN1D5 DCXR DDAH1 DDAH2 DDB1 DDB2 DDHD1 DDHD2 DDIT3 DDIT4 DDOST
DDR2 DDX1 DDX10 DDX11 DDX11L10 DDX11L2 DDX17 DDX18 DDX20 DDX21 DDX23 DDX27 DDX31 DDX3X DDX3Y DDX41 DDX42 DDX46 DDX47 DDX5 DDX50 DDX55 DDX6 DDX60 DEAF1
DECR1 DECR2 DEDD DEF6 DEF8 DEFB1 DEFB121 DEFB123 DEFB132 DEGS1 DEK DEMA1 DENND1C DENND2C DENND3 DENND4B DENND5B DENND6B DENR DEPDC1B DEPDC5 DEPDC7 DEPP1 DEPTOR DERL2
DES DESI1 DESI2 DET1 DFFB DGAT1 DGAT2 DGAT2L6 DGCR6 DGCR8 DGKA DGKD DGKH DGLUCY DHFR DHODH DHPS DHRS1 DHRS12 DHRS13 DHRS3 DHRS4 DHRS4-AS1 DHRS4L1 DHRS7
DHRS7B DHRSX DHTKD1 DHX29 DHX34 DHX35 DHX36 DHX8 DHX9 DIAPH1 DIAPH2 DIAPH3 DIP2A DIP2B DIPK2A DIRAS2 DIRAS3 DIRC3 DIS3 DIS3L DISP1 DIXDC1 DKC1 DKK1 DKK2
DKKL1 DLC1 DLEC1 DLEU1 DLEU2 DLG4 DLK2 DLL1 DLL3 DLL4 DLX1 DLX2 DLX3 DMAC2 DMAC2L DMAP1 DMC1 DMD DMPK DMRT2 DMTN DMXL2 DNAAF1 DNAAF2 DNAAF3
DNAAF5 DNAAF9 DNAH7 DNAI7 DNAJB12 DNAJB14 DNAJB2 DNAJB4 DNAJB6 DNAJB8-AS1 DNAJC1 DNAJC10 DNAJC11 DNAJC15 DNAJC16 DNAJC17 DNAJC22 DNAJC24 DNAJC6 DNASE1 DNASE1L3 DNER DNLZ DNM1 DNM1L
DNM2 DNMBP DNMT3A DNMT3B DNPEP DNPH1 DOC2GP DOCK3 DOCK5 DOCK6 DOCK8 DOCK8-AS1 DOCK9 DOHH DOK2 DOK3 DOP1A DPAGT1 DPEP3 DPF3 DPH1 DPH2 DPH3 DPH6 DPH7
DPM1 DPP3 DPP4 DPP8 DPP9 DPY19L1 DPY19L2P3 DPY30 DPYD DPYSL3 DPYSL5 DR1 DRC12 DRC2 DRC8 DRD1 DRD3 DRG2 DROSHA DSE DSEL DSN1 DSTN DSTYK DTD1
DTL DTWD1 DTWD2 DTX4 DUS4L DUSP1 DUSP10 DUSP11 DUSP12 DUSP13B DUSP14 DUSP16 DUSP18 DUSP19 DUSP2 DUSP23 DUSP28 DUSP3 DUSP4 DUSP5 DUSP7 DUSP9 DUT DVL1 DYNC1LI2
DYNC2H1 DYNLL1 DYRK1A DYRK2 DYRK3 DYSF DZIP1 DZIP1L DZIP3 E2F1 E2F2 E2F3 E4F1 EAF1 EAF2 EAPP EARS2 EBF1 EBF2 ECE2 ECEL1P2 ECHDC1 ECHDC2 ECI1 ECSCR
ECSIT EDAR EDEM2 EDIL3 EDN1 EDN2 EEA1 EEF1D EEF2 EEF2K EFCAB11 EFCAB13 EFCAB7 EFEMP1 EFEMP2 EFHD1 EFNA1 EFNA4 EFNA5 EFNB1 EFNB2 EFR3B EGFEM1P EGFLAM EGLN2
EGR1 EGR2 EGR3 EGR4 EHBP1 EHBP1L1 EHD1 EHD2 EHD3 EHD4 EI24 EID1 EID2 EID2B EIF1 EIF1AD EIF1AY EIF1B EIF2A EIF2AK3 EIF2B2 EIF2B4 EIF2B5 EIF2D EIF2S1
EIF2S2 EIF2S3 EIF3E EIF3F EIF3G EIF3J EIF4A2 EIF4A3 EIF4E EIF4E1B EIF4E2 EIF4EBP1 EIF4EBP3 EIF4ENIF1 EIF4H EIF5 EIF5A2 EIF5B ELAC1 ELAVL2 ELAVL3 ELF2 ELF3 ELF4 ELF5
ELFN1 ELFN2 ELK1 ELK4 ELL ELL2 ELL3 ELMO1 ELMO3 ELMOD2 ELMOD3 ELN ELOF1 ELOVL1 ELOVL2 ELOVL4 ELOVL7 ELP3 ELP5 ELP6 EMB EMC8 EMC9 EMD EME2
EMID1 EMILIN3 EML3 EML5 EML6 EMP1 EMP2 EMSY EN1 ENC1 ENDOD1 ENDOG ENDOV ENG ENKD1 ENO1 ENO1-AS1 ENOPH1 ENOSF1 ENOX1 ENPP1 ENPP4 ENTPD3-AS1 ENTPD4 ENTPD5
ENTPD6 ENY2 EOGT EOLA2 EOMES EP300 EP400 EPAS1 EPB41L2 EPB41L4A EPB41L4A-AS1 EPB41L4B EPB41L5 EPB42 EPC1 EPC2 EPCIP-AS1 EPDR1 EPHA2 EPHA4 EPHA5 EPHA6 EPHB1 EPHB2 EPHB3
EPHB4 EPHB6 EPHX1 EPHX3 EPM2AIP1 EPN1 EPN3 EPO EPOR EPPIN EPPIN-WFDC6 EPPK1 EPRS1 EPS8 EPS8L2 EPX ERAL1 ERAP1 ERBB2 ERBB3 ERBIN ERC1 ERC2 ERCC4 ERCC5
ERCC6 ERCC6L2 ESS2 FAAP100 FAM194C FAM241A FAM241B FIMP1 FMC1 FYB2 GOLM2 GON7 GPAT4 GRK2 HAPSTR1 HDHD5 HIKESHI HOATZ HROB IFT38 IL40 INAVA INTS15 INTS6L KCNJ5-AS1
KNL1 LIAT1 LINC01621 LINC02210 LINC02716 LINC02870 LINC02872 LINC02875 LINC02902 LINC02908 LINC02909 LINC02913 LINC03040 LINC03042 LTAP1 MACIR MAIP1 MEIOC MIDEAS MIR1915HG MIR646HG MISO1 MIX23 MOSMO MTRES1
MUCL3 MYG1 NAXD NAXE NCBP3 NKAPD1 NOCT ODAD1 ODAD3 ODAPH ODR4 PAX6-AS1 PCOTH PGCKA1 PIERCE1 PKD1L1-AS1 POLR1G POPDC1 POPDC1-AS1 POU2AF3 PRMT2IP PRXL2C QNG1 RAB5IF RADX
RBIS REX1BD RIGI RMC1 RRM2 RTL10 SAXO5 SELENOH SGF29 SLF1 SLIRP-OT1 SMIM29 SPACDR SPMIP4 STMP1 STUM TEDC1 TEX55 TLE5 TMEM121B TMEM266 TMEM267 TRAPPC14 TRIR TRMO
TSPOAP1 UQCC4 UQCC6 UTP25 VMA22 VPS35L VPS50 VSIR WHRN XTBD1 YJU2 ZFTA ZFTRAF1 ZNF22-AS1
